# 15466718-Table6

Organism: Homo sapiens
Source: Harmonizome dataset GeneSigDB Published Gene Signatures
Set type: PubMedID
Association: gene-PubMedID associations by PubMedID of publication reporting gene signature
Measurement: association by data aggregation

Genes (20):
EGR2, DLX1, ALCAM, DLL1, SOX11, ID4, DKK1, TMEM45A, RGS16, SOX2, COL1A2, SLC2A3, ENPP2, MEOX2, LUM, DLX5, QKI, COCH, LRP2, ABCA1

Study: PMID:15466718
Link: http://genesigdb.org/genesigdb/signaturedetail.jsp?signatureId=15466718-Table6
